# HIPK2 (homeodomain interacting protein kinase 2)

Organism: Homo sapiens
Source: RegNetwork

Targets (41):
SKI, TRADD, SP100, MYB, SUMO1, NKX2-5, UBE2I, MAP3K7, SMAD1, DDX39A, HIPK2, CDKN1A, CTBP2, RANBP9, NKX3-1, DDX39B, SMAD2, PAX6, TP63, FBXW7, BTRC, TP73, ABCB1, PTCH1, NOX1,
CREBBP, MDM2, NKX2-1, VIM, CHMP4B, HMGA1, NLK, CUL1, VEGFA, DAXX, HIF1A, MEF2C, TP53, RUNX1, TP53INP1, KAT2B
